IGLV2-8 (Homo sapiens): relations recorded in curated interaction databases

IGLV2-8 interacts with IGHG1 (IntAct) [PMID 8483943]; IGLC1 (IntAct) [PMID 2108322].